Global developmental delay (part 7 of 7)
Homo sapiens, Human Phenotype Ontology gene annotations

A delay in the achievement of motor or mental milestones in the domains of development of a child, including motor skills, speech and language, cognitive skills, and social and emotional skills. This term should only be used to describe children younger than five years of age.

Identifier: HP:0001263
Synonyms: Delayed cognitive development; Delayed development; Delayed developmental milestones; Delayed intellectual development; Delayed milestones; Delayed psychomotor development
Parent terms: is a Neurodevelopmental delay
Child terms with annotated genes: Mild global developmental delay (113); Moderate global developmental delay (42); Severe global developmental delay (271); Profound global developmental delay (83)

Genes with this phenotype in their diseases, continued:
- TBC1D32: Alsahan-Harris syndrome (OMIM:621307, 3/3); orofaciodigital syndrome IX (OMIM:258865)
- TBC1D7: macrocephaly/megalencephaly syndrome, autosomal recessive (OMIM:248000)
- TBCD (tubulin folding cofactor D): Early-onset progressive diffuse brain atrophy-microcephaly-muscle weakness-optic atrophy syndrome (ORPHA:496641, frequent); early-onset progressive diffuse brain atrophy-microcephaly-muscle weakness-optic atrophy syndrome (OMIM:617193, 7/7)
- TBCE: encephalopathy, progressive, with amyotrophy and optic atrophy (OMIM:617207, 6/6); Early-onset progressive encephalopathy-spastic ataxia-distal spinal muscular atrophy syndrome (ORPHA:496756, frequent)
- TBCK (TBC1 domain containing kinase): hypotonia, infantile, with psychomotor retardation and characteristic facies 3 (OMIM:616900, 32/32)
- TBK1: autoinflammation with arthritis and vasculitis (OMIM:620880, 2/4)
- TBL1XR1: Pierpont syndrome (OMIM:602342); intellectual developmental disorder, autosomal dominant 41 (OMIM:616944, 1/1)
- TBR1: Developmental delay-language impairment-dopa responsive dystonia-parkinsonism syndrome due to 2q24 microdeletion (ORPHA:1617, very frequent); intellectual developmental disorder with autism and speech delay (OMIM:606053)
- TBX1: 22q11.2 deletion syndrome (ORPHA:567, frequent); 22q11.2 duplication syndrome (ORPHA:1727, frequent); DiGeorge syndrome (OMIM:188400)
- TCEAL1: neurodevelopmental disorder with gait disturbance, dysmorphic facies, and behavioral abnormalities, X-linked (OMIM:301094, 7/7)
- TCF20: developmental delay with variable intellectual impairment and behavioral abnormalities (OMIM:618430)
- TCF4: Pitt-Hopkins syndrome (ORPHA:2896, very frequent)
- TCOF1: Treacher-Collins syndrome (ORPHA:861, occasional)
- TCP1: intellectual developmental disorder with polymicrogyria and seizures (OMIM:621021, 3/5)
- TCTN1: Isolated Joubert syndrome (ORPHA:475, very frequent)
- TCTN2: Isolated Joubert syndrome (ORPHA:475, very frequent); Joubert syndrome 24 (OMIM:616654, 1/1)
- TCTN3: Orofaciodigital syndrome type 4 (ORPHA:2753, very frequent); Orofaciodigital syndrome type 6 (ORPHA:2754, frequent); Isolated Joubert syndrome (ORPHA:475, very frequent)
- TECPR2: Hereditary sensory and autonomic neuropathy due to TECPR2 mutation (ORPHA:320385, frequent); hereditary spastic paraplegia 49 (OMIM:615031, 5/5)
- TEFM: combined oxidative phosphorylation deficiency 58 (OMIM:620451, 1/1)
- TELO2: TELO2-related intellectual disability-neurodevelopmental disorder (OMIM:616954, 6/6)
- TENM3: microphthalmia, isolated, with coloboma 9 (OMIM:615145)
- TERC: Hoyeraal-Hreidarsson syndrome (ORPHA:3322, very frequent); Dyskeratosis congenita (ORPHA:1775, frequent)
- TERT: Hoyeraal-Hreidarsson syndrome (ORPHA:3322, very frequent); dyskeratosis congenita, autosomal dominant 2 (OMIM:613989); Dyskeratosis congenita (ORPHA:1775, frequent)
- TET3: Beck-Fahrner syndrome (OMIM:618798, 11/11)
- TFAP2B (transcription factor AP-2 beta): Char syndrome (OMIM:169100); Char syndrome (ORPHA:46627, occasional)
- TFE3: intellectual developmental disorder, X-linked, syndromic, with pigmentary mosaicism and coarse facies (OMIM:301066, 12/12)
- TGDS: Catel-Manzke syndrome (OMIM:616145)
- TGFB1: inflammatory bowel disease, immunodeficiency, and encephalopathy (OMIM:618213)
- TGFBR1: Loeys-Dietz syndrome 1 (OMIM:609192, 4/36)
- TGFBR2: Loeys-Dietz syndrome 2 (OMIM:610168, 2/13)
- THAP11: Methylmalonic Aciduria and Homocystinuria, cblL Type (OMIM:620940, 1/1)
- THOC6: THOC6-related developmental delay-microcephaly-facial dysmorphism syndrome (ORPHA:363444, frequent); THOC6-related developmental delay-microcephaly-facial dysmorphism syndrome (OMIM:613680, 4/4)
- THUMPD1: neurodevelopmental disorder with speech delay and variable ocular anomalies (OMIM:619989, 12/12)
- TIAM1: neurodevelopmental disorder with language delay and seizures (OMIM:619908, 5/5)
- TIMM50: 3-methylglutaconic aciduria type 9 (OMIM:617698, 5/5)
- TIMMDC1: mitochondrial complex I deficiency, nuclear type 31 (OMIM:618251, 3/3); Isolated complex I deficiency (ORPHA:2609, very frequent)
- TINF2: Hoyeraal-Hreidarsson syndrome (ORPHA:3322, very frequent); Revesz syndrome (OMIM:268130, 2/2); Dyskeratosis congenita (ORPHA:1775, frequent)
- TKFC: triokinase and FMN cyclase deficiency syndrome (OMIM:618805)
- TKT: transketolase deficiency (OMIM:617044, 5/5); Transketolase deficiency (ORPHA:488618, very frequent)
- TLK2: intellectual developmental disorder, autosomal dominant 57 (OMIM:618050, 2/2)
- TM4SF20: specific language impairment 5 (OMIM:615432, 4/15)
- TMEM106B: leukodystrophy, hypomyelinating, 16 (OMIM:617964, 2/4)
- TMEM107: orofaciodigital syndrome 16 (OMIM:617563, 1/1); Meckel syndrome 13 (OMIM:617562)
- TMEM126B: Isolated complex I deficiency (ORPHA:2609, very frequent)
- TMEM138: Joubert syndrome with oculorenal defect (ORPHA:2318, very frequent)
- TMEM163: leukodystrophy, hypomyelinating, 25 (OMIM:620243, 3/4)
- TMEM165 (transmembrane protein 165): TMEM165-congenital disorder of glycosylation (OMIM:614727)
- TMEM216: Joubert syndrome 2 (OMIM:608091, 13/13); Joubert syndrome with oculorenal defect (ORPHA:2318, very frequent); Orofaciodigital syndrome type 6 (ORPHA:2754, frequent)
- TMEM218: Joubert syndrome 39 (OMIM:619562, 4/4); Isolated Joubert syndrome (ORPHA:475, very frequent)
- TMEM222: neurodevelopmental disorder with motor and speech delay and behavioral abnormalities (OMIM:619470, 17/17)
- TMEM231: Joubert syndrome with oculorenal defect (ORPHA:2318, very frequent); Orofaciodigital syndrome type 6 (ORPHA:2754, frequent); Joubert syndrome 20 (OMIM:614970, 3/3)
- TMEM237: Joubert syndrome with renal defect (ORPHA:220497, very frequent); Joubert syndrome with oculorenal defect (ORPHA:2318, very frequent); Isolated Joubert syndrome (ORPHA:475, very frequent); 1 more
- TMEM240: spinocerebellar ataxia type 21 (OMIM:607454, 2/5)
- TMEM38B: osteogenesis imperfecta type 14 (OMIM:615066, 2/8)
- TMEM53 (transmembrane protein 53): craniotubular dysplasia, Ikegawa type (OMIM:619727, 1/5)
- TMEM67 (transmembrane protein 67): COACH syndrome 1 (OMIM:216360, 12/12); Bardet-Biedl syndrome 14 (OMIM:615991, 1/1); Joubert syndrome 6 (OMIM:610688, 2/2); 2 more
- TMEM70: mitochondrial complex V (ATP synthase) deficiency, nuclear type 2 (OMIM:614052, 30/30)
- TMEM94: intellectual developmental disorder with cardiac defects and dysmorphic facies (OMIM:618316)
- TMTC3: lissencephaly 8 (OMIM:617255, 9/9)
- TMX2: neurodevelopmental disorder with microcephaly, cortical malformations, and spasticity (OMIM:618730, 22/22)
- TNFRSF11A: autosomal recessive osteopetrosis 7 (OMIM:612301)
- TNPO2: intellectual developmental disorder with hypotonia, impaired speech, and dysmorphic facies (OMIM:619556, 15/15)
- TNR: neurodevelopmental disorder, nonprogressive, with spasticity and transient opisthotonus (OMIM:619653, 7/11)
- TNRC6B: global developmental delay with speech and behavioral abnormalities (OMIM:619243, 17/17)
- TOE1: Pontocerebellar hypoplasia type 7 (ORPHA:284339, frequent); pontocerebellar hypoplasia type 7 (OMIM:614969, 13/13)
- TOGARAM1: Joubert syndrome 37 (OMIM:619185, 4/4); Isolated Joubert syndrome (ORPHA:475, very frequent)
- TONSL: SPONASTRIME dysplasia (ORPHA:93357, occasional)
- TOPORS: Orofaciodigital syndrome type 6 (ORPHA:2754, frequent)
- TOR1A: arthrogryposis multiplex congenita 5 (OMIM:618947, 1/1)
- TP53: bone marrow failure syndrome 5 (OMIM:618165, 2/2)
- TP53RK: Galloway-Mowat syndrome 4 (OMIM:617730, 3/4); Galloway-Mowat syndrome (ORPHA:2065, very frequent)
- TPI1: triosephosphate isomerase deficiency (OMIM:615512)
- TPK1: childhood encephalopathy due to thiamine pyrophosphokinase deficiency (OMIM:614458, 2/5)
- TPP2: immunodeficiency 78 with autoimmunity and developmental delay (OMIM:619220, 4/4)
- TPR: intellectual developmental disorder, autosomal recessive 79 (OMIM:620393, 2/2)
- TPRKB: Galloway-Mowat syndrome 5 (OMIM:617731, 2/2); Galloway-Mowat syndrome (ORPHA:2065, very frequent)
- TRAF7: cardiac, facial, and digital anomalies with developmental delay (OMIM:618164, 5/5)
- TRAIP: Seckel syndrome 9 (OMIM:616777, 3/3)
- TRAK1: Non-specific early-onset epileptic encephalopathy (ORPHA:442835, frequent); developmental and epileptic encephalopathy, 68 (OMIM:618201)
- TRAPPC10: neurodevelopmental disorder with microcephaly, short stature, and speech delay (OMIM:620027, 8/8); Autosomal recessive primary microcephaly (ORPHA:2512, very frequent)
- TRAPPC11: autosomal recessive limb-girdle muscular dystrophy type R18 (OMIM:615356); Intellectual disability-hyperkinetic movement-truncal ataxia syndrome (ORPHA:369847, frequent)
- TRAPPC14: primary autosomal recessive microcephaly 25 (OMIM:618351, 3/3); Autosomal recessive primary microcephaly (ORPHA:2512, very frequent)
- TRAPPC4: neurodevelopmental disorder with epilepsy, spasticity, and brain atrophy (OMIM:618741, 7/7)
- TRAPPC6B: neurodevelopmental disorder with microcephaly, epilepsy, and brain atrophy (OMIM:617862, 6/6)
- TRAPPC9: Intellectual disability-obesity-brain malformations-facial dysmorphism syndrome (ORPHA:352530, very frequent); intellectual developmental disorder, autosomal recessive 13 (OMIM:613192, 1/3)
- TREX1: Aicardi-Goutieres syndrome 1 (OMIM:225750, 1/1); Aicardi-Goutières syndrome (ORPHA:51, very frequent)
- TRIM8: Early infantile developmental and epileptic encephalopathy (ORPHA:1934, very frequent); focal segmental glomerulosclerosis and neurodevelopmental syndrome (OMIM:619428, 5/5)
- TRIO: Micrognathia-recurrent infections-behavioral abnormalities-mild intellectual disability syndrome (ORPHA:476126, very frequent); intellectual developmental disorder, autosomal dominant 63, with macrocephaly (OMIM:618825)
- TRIP12: Clark-Baraitser syndrome (OMIM:617752, 20/20)
- TRIP13: Mosaic variegated aneuploidy syndrome (ORPHA:1052, frequent); mosaic variegated aneuploidy syndrome 3 (OMIM:617598, 2/6)
- TRIP4: spinal muscular atrophy with congenital bone fractures 1 (OMIM:616866, 4/4)
- TRIT1: combined oxidative phosphorylation deficiency 35 (OMIM:617873, 1/1)
- TRMT1: intellectual developmental disorder, autosomal recessive 68 (OMIM:618302, 3/5)
- TRMT10A: Primary microcephaly-mild intellectual disability-young-onset diabetes syndrome (ORPHA:391408, frequent); microcephaly, short stature, and impaired glucose metabolism 1 (OMIM:616033, 3/3)
- TRMT2B: Juvenile amyotrophic lateral sclerosis (ORPHA:300605, occasional)
- TRMT5 (tRNA methyltransferase 5): combined oxidative phosphorylation defect type 26 (OMIM:616539, 1/2)
- TRNT1: congenital sideroblastic anemia-B-cell immunodeficiency-periodic fever-developmental delay syndrome (OMIM:616084, 11/12)
- TRPM3: neurodevelopmental disorder with hypotonia, dysmorphic facies, and skeletal anomalies, with or without seizures (OMIM:620224, 8/8)
- TRRAP: developmental delay with or without dysmorphic facies and autism (OMIM:618454, 24/24)
- TSEN15: pontocerebellar hypoplasia, type 2F (OMIM:617026, 4/4)
- TSFM (Ts translation elongation factor, mitochondrial): fatal mitochondrial disease due to combined oxidative phosphorylation defect type 3 (OMIM:610505)
- TSHR (thyroid stimulating hormone receptor): Familial hyperthyroidism due to mutations in TSH receptor (ORPHA:424, frequent); Thyroid hypoplasia (ORPHA:95720, frequent); Athyreosis (ORPHA:95713, frequent)
- TTC19: mitochondrial complex III deficiency nuclear type 2 (OMIM:615157, occasional)
- TTC8: Bardet-Biedl syndrome 8 (OMIM:615985, 8/8)
- TTI1: neurodevelopmental disorder with microcephaly and movement abnormalities (OMIM:620445, 11/11)
- TTI2: intellectual developmental disorder, autosomal recessive 39 (OMIM:615541); Severe intellectual disability-short stature-behavioral abnormalities-facial dysmorphism syndrome (ORPHA:391307, very frequent)
- TUBA1A: Tubulinopathy-associated dysgyria (ORPHA:467166, very frequent); lissencephaly due to TUBA1A mutation (OMIM:611603, 5/5); Lissencephaly due to TUBA1A mutation (ORPHA:171680, very frequent)
- TUBB: Multiple benign circumferential skin creases on limbs (ORPHA:2505, occasional); complex cortical dysplasia with other brain malformations 6 (OMIM:615771, 3/3)
- TUBB2B: Tubulinopathy-associated dysgyria (ORPHA:467166, very frequent); Polymicrogyria due to TUBB2B mutation (ORPHA:300573, frequent); complex cortical dysplasia with other brain malformations 7 (OMIM:610031, 4/4)
- TUBB3: Tubulinopathy-associated dysgyria (ORPHA:467166, very frequent); fibrosis of extraocular muscles, congenital, 3A, with or without extraocular involvement (OMIM:600638, 4/7); complex cortical dysplasia with other brain malformations 1 (OMIM:614039); 1 more
- TUBB4B: Leber congenital amaurosis (ORPHA:65, occasional)
- TUBG1: 15q11.2 microdeletion syndrome (ORPHA:261183, frequent); complex cortical dysplasia with other brain malformations 4 (OMIM:615412, 3/3)
- TUBGCP4: microcephaly and chorioretinopathy 3 (OMIM:616335)
- TUBGCP6: microcephaly and chorioretinopathy 1 (OMIM:251270)
- TULP1: Leber congenital amaurosis (ORPHA:65, occasional)
- TUSC3: intellectual developmental disorder, autosomal recessive 7 (OMIM:611093, 2/2)
- TWIST1: Sweeney-Cox syndrome (OMIM:617746, 2/2)
- TWIST2: Ablepharon macrostomia syndrome (ORPHA:920, frequent)
- TWNK: progressive external ophthalmoplegia with mitochondrial DNA deletions, autosomal dominant 3 (OMIM:609286, 20/20)
- TXN2: combined oxidative phosphorylation deficiency 29 (OMIM:616811)
- TYMS: Dyskeratosis congenita (ORPHA:1775, frequent)
- UBA5: Non-specific early-onset epileptic encephalopathy (ORPHA:442835, frequent); developmental and epileptic encephalopathy, 44 (OMIM:617132, 9/9)
- UBAP2L: neurodevelopmental disorder with impaired language, behavioral abnormalities, and dysmorphic facies (OMIM:620494, 12/16)
- UBE2T: Fanconi anemia (ORPHA:84, frequent)
- UBE3A: Angelman syndrome due to a point mutation (ORPHA:411511, occasional); Angelman syndrome (OMIM:105830, 27/27); 15q11q13 microduplication syndrome (ORPHA:238446, very frequent); 2 more
- UBE3B: Oculocerebrofacial syndrome, Kaufman type (ORPHA:2707, very frequent)
- UBE3C: neurodevelopmental disorder with absent speech and movement and behavioral abnormalities (OMIM:620270, 3/3)
- UBE4B: 1p36 deletion syndrome (ORPHA:1606, very frequent)
- UBQLN2: Juvenile amyotrophic lateral sclerosis (ORPHA:300605, occasional)
- UBR5 (ubiquitin protein ligase E3 component n-recognin 5): neurodevelopmental disorder with speech delay and behavioral abnormalities (OMIM:621372, 19/21)
- UBR7: Li-Campeau syndrome (OMIM:619189, 7/7)
- UBTF (upstream binding transcription factor): childhood-onset motor and cognitive regression syndrome with extrapyramidal movement disorder (OMIM:617672, 3/7); Childhood-onset motor and cognitive regression syndrome with extrapyramidal movement disorder (ORPHA:500180, frequent)
- UFC1: neurodevelopmental disorder with spasticity and poor growth (OMIM:618076, 8/8)
- UFD1: 22q11.2 deletion syndrome (ORPHA:567, frequent)
- UFSP2: Non-specific early-onset epileptic encephalopathy (ORPHA:442835, frequent); developmental and epileptic encephalopathy 106 (OMIM:620028, 8/8)
- UGGT1: Congenital disorder of glycosylation, type IICC (OMIM:621381, 4/4)
- UHRF1: ICF syndrome (ORPHA:2268, frequent)
- UMPS: Hereditary orotic aciduria (ORPHA:30, very frequent); orotic aciduria (OMIM:258900, occasional)
- UNC45A: osteootohepatoenteric syndrome (OMIM:619377, 2/4)
- UPB1: Beta-ureidopropionase deficiency (ORPHA:65287, frequent); beta-ureidopropionase deficiency (OMIM:613161, 2/4)
- UQCC2: mitochondrial complex III deficiency nuclear type 7 (OMIM:615824, 1/1)
- UQCC3: mitochondrial complex III deficiency nuclear type 9 (OMIM:616111, 1/1)
- UQCRC2: mitochondrial complex III deficiency nuclear type 5 (OMIM:615160, 2/3)
- UQCRQ: mitochondrial complex III deficiency nuclear type 4 (OMIM:615159, 20/20)
- USB1: Dyskeratosis congenita (ORPHA:1775, frequent)
- USP45: Leber congenital amaurosis (ORPHA:65, occasional)
- USP7: Hao-Fountain syndrome due to USP7 mutation (OMIM:616863, 7/7); Hao-Fountain syndrome due to 16p13.2 microdeletion (ORPHA:500055, very frequent)
- USP9X: intellectual developmental disorder, X-linked 99 (OMIM:300919); intellectual developmental disorder, X-linked 99, syndromic, female-restricted (OMIM:300968, 17/17); X-linked female restricted facial dysmorphism-short stature-choanal atresia-intellectual disability (ORPHA:480880, very frequent)
- VAC14: Yunis-Varon syndrome (ORPHA:3472, frequent)
- VAMP2: neurodevelopmental disorder with hypotonia and autistic features with or without hyperkinetic movements (OMIM:618760, 5/5)
- VARS1: neurodevelopmental disorder with microcephaly, seizures, and cortical atrophy (OMIM:617802, 4/5)
- VARS2 (valyl-tRNA synthetase 2, mitochondrial): combined oxidative phosphorylation defect type 20 (OMIM:615917, occasional)
- VAX1: microphthalmia, syndromic 11 (OMIM:614402, 1/1)
- VIPAS39: arthrogryposis, renal dysfunction, and cholestasis 2 (OMIM:613404)
- VLDLR (very low density lipoprotein receptor): cerebellar ataxia, impaired intellectual development, and dysequilibrium syndrome 1 (OMIM:224050, 4/4)
- VMA12: TMEM199-CDG (OMIM:616829, 1/7)
- VMA22: CCDC115-CDG (OMIM:616828, 3/4)
- VPS11: VPS11-related autosomal recessive hypomyelinating leukodystrophy (ORPHA:466934, very frequent); leukodystrophy, hypomyelinating, 12 (OMIM:616683)
- VPS13B: Cohen syndrome (ORPHA:193, very frequent); Cohen syndrome (OMIM:216550, 2/2)
- VPS33A: mucopolysaccharidosis-plus syndrome (OMIM:617303, 15/15); Mucopolysaccharidosis-like syndrome with congenital heart defects and hematopoietic disorders (ORPHA:505248, very frequent)
- VPS33B: keratoderma-ichthyosis-deafness syndrome, autosomal recessive (OMIM:620009, 2/3); arthrogryposis, renal dysfunction, and cholestasis 1 (OMIM:208085)
- VPS35L (VPS35 endosomal protein sorting factor like): 3C syndrome (ORPHA:7, very frequent)
- VPS37A: hereditary spastic paraplegia 53 (OMIM:614898)
- VPS41: spinocerebellar ataxia, autosomal recessive 29 (OMIM:619389, 1/1)
- VPS45: congenital neutropenia-myelofibrosis-nephromegaly syndrome (OMIM:615285, 2/7)
- VPS53: pontocerebellar hypoplasia type 2E (OMIM:615851, 12/12)
- VRK1: pontocerebellar hypoplasia type 1A (OMIM:607596, 11/12); Pontocerebellar hypoplasia type 1 (ORPHA:2254, very frequent)
- WAC: Facial dysmorphism-developmental delay-behavioral abnormalities syndrome due to 10p11.21p12.31 microdeletion (ORPHA:284169, very frequent); Facial dysmorphism-developmental delay-behavioral abnormalities syndrome due to WAC point mutation (ORPHA:466950, very frequent); DeSanto-Shinawi syndrome due to WAC point mutation (OMIM:616708, 6/6)
- WARS1: Autosomal recessive primary microcephaly (ORPHA:2512, very frequent); neurodevelopmental disorder with microcephaly and speech delay, with or without brain abnormalities (OMIM:620317, 5/5)
- WARS2: Infantile dystonia-parkinsonism (ORPHA:238455, frequent); WARS2-related combined oxidative phosphorylation defect (ORPHA:572798, very frequent); neurodevelopmental disorder, mitochondrial, with abnormal movements and lactic acidosis, with or without seizures (OMIM:617710, 3/3)
- WASHC4: intellectual developmental disorder, autosomal recessive 43 (OMIM:615817, 7/7)
- WASHC5: 3C syndrome (ORPHA:7, very frequent); Ritscher-Schinzel syndrome 1 (OMIM:220210)
- WBP11: vertebral, cardiac, tracheoesophageal, renal, and limb defects (OMIM:619227, 3/9)
- WBP4: NEURODEVELOPMENTAL DISORDER WITH HYPOTONIA, FEEDING DIFFICULTIES, FACIAL DYSMORPHISM, AND BRAIN ABNORMALITIES (OMIM:620852, 10/10)
- WDR11: Pituitary stalk interruption syndrome (ORPHA:95496, occasional)
- WDR19: Senior-Loken syndrome (ORPHA:3156, very frequent)
- WDR26: Skraban-Deardorff syndrome (OMIM:617616, 15/15)
- WDR35: cranioectodermal dysplasia 2 (OMIM:613610, very rare)
- WDR37: neurooculocardiogenitourinary syndrome (OMIM:618652, 4/4)
- WDR4: Galloway-Mowat syndrome 6 (OMIM:618347, 6/6); Galloway-Mowat syndrome (ORPHA:2065, very frequent)
- WDR45: neurodegeneration with brain iron accumulation 5 (OMIM:300894, 5/5); Beta-propeller protein-associated neurodegeneration (ORPHA:329284, frequent)
- WDR45B: neurodevelopmental disorder with spastic quadriplegia and brain abnormalities with or without seizures (OMIM:617977, 9/12)
- WDR62: microcephaly 2, primary, autosomal recessive, with or without cortical malformations (OMIM:604317, 9/9); Autosomal recessive primary microcephaly (ORPHA:2512, very frequent)
- WDR73: Galloway-Mowat syndrome (ORPHA:2065, very frequent); Galloway-Mowat syndrome 1 (OMIM:251300)
- WDR81: cerebellar ataxia, impaired intellectual development, and dysequilibrium syndrome 2 (OMIM:610185, 2/2)
- WDR83OS: neurodevelopmental disorder with variable familial hypercholanemia (OMIM:621016, 11/12)
- WHCR: Wolf-Hirschhorn syndrome (OMIM:194190, very frequent)
- WIPI2: intellectual developmental disorder with short stature and variable skeletal anomalies (OMIM:618453)
- WNT1: osteogenesis imperfecta type 15 (OMIM:615220, 1/9)
- WNT5A: autosomal dominant Robinow syndrome 1 (OMIM:180700); Autosomal dominant Robinow syndrome (ORPHA:3107, occasional)
- WRAP53: Dyskeratosis congenita (ORPHA:1775, frequent)
- WSB2: Luo-Agrawal neurodevelopmental syndrome (OMIM:621552, 5/5)
- WWOX: autosomal recessive spinocerebellar ataxia 12 (OMIM:614322, 16/16); developmental and epileptic encephalopathy, 28 (OMIM:616211, 27/27)
- XPO1: 2p15p16.1 microdeletion syndrome (ORPHA:261349, very frequent)
- XPR1: basal ganglia calcification, idiopathic, 1 (OMIM:213600, 2/8)
- XRCC2: Fanconi anemia (ORPHA:84, frequent)
- XRCC4: short stature, microcephaly, and endocrine dysfunction (OMIM:616541)
- XYLT1: Desbuquois dysplasia 2 (OMIM:615777)
- YIF1B: Kaya-Barakat-Masson syndrome (OMIM:619125, 6/6)
- YIPF5: microcephaly, epilepsy, and diabetes syndrome 2 (OMIM:619278, 5/6)
- YME1L1: optic atrophy 11 (OMIM:617302, 4/4)
- YRDC: Galloway-Mowat syndrome (ORPHA:2065, very frequent)
- YWHAE: 17p13.3 microduplication syndrome (ORPHA:217385, very frequent)
- YWHAG: Non-specific early-onset epileptic encephalopathy (ORPHA:442835, frequent); developmental and epileptic encephalopathy, 56 (OMIM:617665, 4/4)
- YWHAZ: Popov-Chang syndrome (OMIM:618428, 5/5)
- YY1: Gabriele-de Vries syndrome (ORPHA:506358, very frequent); Gabriele de Vries syndrome (OMIM:617557)
- ZBTB11: intellectual developmental disorder, autosomal recessive 69 (OMIM:618383)
- ZBTB18: Distal deletion 1q syndrome (ORPHA:36367, very frequent); intellectual developmental disorder, autosomal dominant 22 (OMIM:612337, 1/1)
- ZBTB20: Primrose syndrome (OMIM:259050, 6/6)
- ZBTB24: immunodeficiency-centromeric instability-facial anomalies syndrome 2 (OMIM:614069); ICF syndrome (ORPHA:2268, frequent)
- ZBTB7A: macrocephaly, neurodevelopmental delay, lymphoid hyperplasia, and persistent fetal hemoglobin (OMIM:619769, 1/1)
- ZC4H2 (zinc finger C4H2-type containing): Wieacker-Wolff syndrome (OMIM:314580); Wieacker-Wolff syndrome (ORPHA:3454, very frequent); Wieacker-Wolff syndrome, female-restricted (OMIM:301041)
- ZFHX3: idiopathic generalized epilepsy 20 (OMIM:621500, 3/8)
- ZFR: Autosomal recessive spastic paraplegia type 71 (ORPHA:401840, frequent)
- ZFX: intellectual developmental disorder, X-linked, syndromic 37 (OMIM:301118, 1/2)
- ZIC1: craniosynostosis 6 (OMIM:616602)
- ZIC2: holoprosencephaly 5 (OMIM:609637, 1/1)
- ZMIZ1: neurodevelopmental disorder with dysmorphic facies and distal skeletal anomalies (OMIM:618659)
- ZMYM2: neurodevelopmental-craniofacial syndrome with variable renal and cardiac abnormalities (OMIM:619522, 9/19)
- ZMYND11: intellectual developmental disorder, autosomal dominant 30, with speech delay and behavioral abnormalities (OMIM:616083)
- ZNF142: neurodevelopmental disorder with impaired speech and hyperkinetic movements (OMIM:618425, 7/7)
- ZNF148: global developmental delay, absent or hypoplastic corpus callosum, and dysmorphic facies (OMIM:617260, 3/3)
- ZNF292: intellectual developmental disorder, autosomal dominant 64 (OMIM:619188, 27/28)
- ZNF407: short stature, impaired intellectual development, microcephaly, hypotonia, and ocular anomalies (OMIM:619557, 2/2)
- ZNF423: Joubert syndrome with oculorenal defect (ORPHA:2318, very frequent)
- ZNF668: neurodevelopmental disorder with poor growth, large ears, and dysmorphic facies (OMIM:620194, 3/3)
- ZNF699: DEGCAGS syndrome (OMIM:619488, 6/13)
- ZNFX1: immunodeficiency 91 and hyperinflammation (OMIM:619644, 1/4)
- ZNHIT3: PEHO syndrome (OMIM:260565); PEHO syndrome (ORPHA:2836, very frequent)
- ZRSR2 (zinc finger CCCH-type, RNA binding motif and serine/arginine rich 2): orofaciodigital syndrome 21 (OMIM:301132, 1/1)
- ZSWIM6: acromelic frontonasal dysostosis (OMIM:603671, 6/7); Acromelic frontonasal dysplasia (ORPHA:1827, very frequent); neurodevelopmental disorder with movement abnormalities, abnormal gait, and autistic features (OMIM:617865, 7/7)

Genes in whose patients this phenotype was looked for and not seen (38):
- WDPCP (WD repeat containing planar cell polarity effector): heart defect - tongue hamartoma - polysyndactyly syndrome (OMIM:217085, 0/1)
- AFG2B : hearing loss, autosomal recessive 119 (OMIM:619615, 0/22)
- KRAS : oculoectodermal syndrome (OMIM:600268, 0/2)
- SMAD3 (SMAD family member 3): aneurysm-osteoarthritis syndrome (OMIM:613795, 0/27)
- GINS3 (GINS complex subunit 3): Meier-Gorlin syndrome 9 (OMIM:621512, 0/1)
- RPS6KC1 : neurodevelopmental disorder with spasticity, thin corpus callosum, and decreased brain white matter (OMIM:621460, 0/1)
- PGK1 : glycogen storage disease due to phosphoglycerate kinase 1 deficiency (OMIM:300653, 0/1)
- CLDN9 (claudin 9): hearing loss, autosomal recessive 116 (OMIM:619093, 0/3)
- P4HB : Cole-Carpenter syndrome 1 (OMIM:112240, 0/2)
- HDAC9 (histone deacetylase 9): auriculocondylar syndrome 4 (OMIM:620457, 0/10)
- GALM (galactose mutarotase): galactosemia 4 (OMIM:618881, 0/8)
- UBA2 (ubiquitin like modifier activating enzyme 2): ACCES syndrome (OMIM:619959, 0/1)
- RIPOR2 (RHO family interacting cell polarization regulator 2): autosomal recessive nonsyndromic hearing loss 104 (OMIM:616515, 0/6)
- TDO2 (tryptophan 2,3-dioxygenase): familial hypertryptophanemia (OMIM:600627, 0/1)
- NOTCH2 (notch receptor 2): acroosteolysis dominant type (OMIM:102500, 0/9)
- HMOX1 (heme oxygenase 1): heme oxygenase 1 deficiency (OMIM:614034, 0/1)
- NRXN1 (neurexin 1): schizophrenia 17 (OMIM:621407, 0/1)
- GLI3 : polydactyly, postaxial, type A1 (OMIM:174200, 0/10)
- DKC1 : dyskeratosis congenita, X-linked (OMIM:305000, 0/3)
- GPRASP2 (G protein-coupled receptor associated sorting protein 2): X-linked external auditory canal atresia-dilated internal auditory canal-facial dysmorphism syndrome (OMIM:301018, 0/4)
- SHQ1 : dystonia 35, childhood-onset (OMIM:619921, 0/2)
- SLC12A2 : hearing loss, autosomal dominant 78 (OMIM:619081, 0/8)
- BLOC1S6 (biogenesis of lysosomal organelles complex 1 subunit 6): Hermansky-Pudlak syndrome 9 (OMIM:614171, 0/1)
- EPG5 : neurodevelopmental disorder with parkinsonism or other movement abnormalities (OMIM:621506, 0/7)
- KCNQ3 (potassium voltage-gated channel subfamily Q member 3): seizures, benign familial neonatal, 2 (OMIM:121201, 0/15)
- ARHGAP19 (Rho GTPase activating protein 19): Charcot-Marie-Tooth disease type 2KK (OMIM:621466, 0/1)
- TTC8 : retinitis pigmentosa 51 (OMIM:613464, 0/4)
- TBC1D32 : retinitis pigmentosa 100 (OMIM:621280, 0/5)
- MCTS1 (MCTS1 re-initiation and release factor): immunodeficiency 118 (OMIM:301115, 0/7)
- TPH2 (tryptophan hydroxylase 2): attention deficit-hyperactivity disorder, susceptibility to, 7 (OMIM:613003, 0/2)
- SEC24D : Cole-Carpenter syndrome 2 (OMIM:616294, 0/1)
- PEX6 : Heimler syndrome 2 (OMIM:616617, 0/4)
- LEF1 (lymphoid enhancer binding factor 1): Ectodermal dysplasia 17 with or without limb malformations (OMIM:621224, 0/2)
- PPP2R5C : Houge-Janssens syndrome 4 (OMIM:621185, 0/3)
- RHOA (ras homolog family member A): ectodermal dysplasia with facial dysmorphism and acral, ocular, and brain anomalies (OMIM:618727, 0/7)
- TOP2B (DNA topoisomerase II beta): B-cell immunodeficiency, distal limb anomalies, and urogenital malformations (OMIM:609296, 0/7)
- EMILIN1 (elastin microfibril interfacer 1): arterial tortuosity-bone fragility syndrome (OMIM:620908, 0/4)
- HYAL2 (hyaluronidase 2): Muggenthaler-Chowdhury-Chioza syndrome (OMIM:621063, 0/7)

Further genes annotated to more specific terms (150):
CTNND2, GUF1, FUT8, ATRIP, UNC80, DHRSX, PTPMT1, GOSR2, TRAPPC2L, RPS6KC1, RARS2, TSPAN12, FLVCR1, CRIPT, UGP2, CTNNA2, ST3GAL3, DPM1, EYA1, PTF1A, SEC61A1, ATP5F1B, TMEM63B, CHASERR, PHKB,
SLC33A1, EXOC3L2, RBL2, TBX4, FOXA2, SUPT7L, ZNF462, EXOC2, PROP1, DYM, FGF13, NTNG1, ACO2, MADD, GEMIN4, MCM4, TSEN34, MT-TT, SLC9A6, CCDC47, ARV1, H4C3, CCDC88A, GSX2, CRNKL1,
PRIM1, GLUL, MPDU1, TBX2, VPS4A, ABCA2, RCC1, RTTN, ELFN1, NUP85, EXOC8, NDUFA8, DOLK, TM2D3, DHRS3, COG7, FZD4, MT-TK, C18orf32, KIF15, KCNK3, TUBA8, CACNA1I, MRAP, GTPBP1,
CTSK, TCF12, FDFT1, VPS50, PIGU, SDHAF1, SGSM3, INTS11, RRAS2, SDHB, KCNT1, QARS1, RALGAPA1, SLC16A2, ZNF526, PPP2R3C, ATR, PPP2R5C, SNIP1, CLTCL1, TOP3A, AMT, GPHN, SF3B2, CEP63,
NSMCE2, NSMCE3, EMG1, ZNF335, TRAPPC12, CHKA, PHACTR1, NFE2L2, FTCD, STRA6, PRKAR1A, AIMP2, PLCB3, AP3D1, MN1, HAL, VPS51, PTPN23, ESAM, GTF2H4, MT-TV, ZPR1, ABCC6, PHGDH, RNF2,
ACAD8, TRA2B, TET2, TSEN54, JAG1, CENATAC, TSEN2, FOXP2, PGBD5, ATPAF2, SIX1, CACNA2D2, POU1F1, UGDH, ADK, MAPKAPK5, AP3B1, ZNF408, TUBB2A, ENPP1, FTO, SLC25A19, PSMC3, NDP, SEMA5A
